Gene list: FBN3
Species: Homo sapiens
Database: Harmonizome dataset Pathway Commons Protein-Protein Interactions
Description: fibrillin 3. This gene encodes a protein that belongs to the fibrillin gene family. Fibrillins are extracellular matrix molecules that assemble into microfibrils in many connective tissues. This gene is most highly expressed in fetal tissues and its protein product is localized to extracellular microfibrils of developing skeletal elements, skin, lung, kidney, and skeletal muscle. This gene is potentially involved in Weill-Marchesani syndrome. While several transcript variants may exist for this gene, their full-length natures have not been described to date. [provided by RefSeq, Jul 2008] (NCBI Entrez Gene Database, 84467)
Link: http://www.ncbi.nlm.nih.gov/gene/84467
Set type: interacting protein
Association: protein-protein associations from low-throughput or high-throughput protein-protein interaction data
Measurement: association by data aggregation

Genes (14):
ANXA7, BID, C11orf58, CDKN1A, DAZAP2, FURIN, GADD45A, GSK3B, NUDT21, PIK3R3, RPN2, RPS6KA6, TK1, TSC22D1
